Organism: Xenopus tropicalis
Source: Alliance of Genome Resources disease annotations
Evidence codes: IEA electronic annotation

Associated genes (6):
- LOC101731511 (cytochrome P450 2D6): implicated via orthology, IEA based on CYP2D6 (Hsa)
- XB5769266 (uncharacterized XB5769266): implicated via orthology, IEA based on CYP2D6 (Hsa)
- LOC116410450 (cytochrome P450 2D20-like): implicated via orthology, IEA based on CYP2D6 (Hsa)
- LOC100494106 (cytochrome P450 2D20): implicated via orthology, IEA based on CYP2D6 (Hsa)
- LOC100495518 (cytochrome P450 2D17): implicated via orthology, IEA based on CYP2D6 (Hsa)
- LOC100495359 (cytochrome P450 2D15): implicated via orthology, IEA based on CYP2D6 (Hsa)

Disease: extrapyramidal and movement disease
Identifier: DOID:13839
Parent terms: is a movement disease
